# spinal muscular atrophy with lower extremity predominant 1

Organism: Drosophila melanogaster
Source: Alliance of Genome Resources disease annotations
Evidence codes: IEA electronic annotation

A spinal muscular atrophy with lower extremity predominance that has material basis in heterozygous mutation in the DYNC1H1 gene on chromosome 14q32.

Associated genes (1):
- Dhc64C (Dynein heavy chain 64C): implicated via orthology, IEA based on DYN1 (Sce), DYNC1H1 (Hsa)

Identifier: DOID:0070351
Synonyms: Kugelberg-Welander syndrome, autosomal dominant; lower extremity-predominant spinal muscular atrophy 1, autosomal dominant; proximal juvenile spinal muscular atrophy, autosomal dominant; SMA-LED; SMALED1; Spinal Muscular Atrophy, Childhood, Proximal, Autosomal Dominant
Parent terms: is a spinal muscular atrophy with lower extremity predominant
